Organism: Mus musculus (genes given as human orthologs)
Source: Harmonizome dataset MPO Gene-Phenotype Associations
Set type: phenotype
Association: gene-phenotype associations from phenotyping studies of knockout mice
Measurement: association by various assays depending on phenotype

Genes (13):
AGR2, ATP4A, BHLHA15, CLDN18, FGF10, FOXL1, GAST, HRH2, KCNQ1, OCLN, RUNX3, SLC4A2, SLC9A4

Set: abnormal chief cell morphology
Link: http://www.informatics.jax.org/searches/Phat.cgi?id=MP:0004140
